keratosis follicularis spinulosa decalvans
Saccharomyces cerevisiae S288C, Alliance of Genome Resources disease annotations

A keratosis pilaris atrophicans that is characterized by scarring alopecia of the scalp, eyebrows, and axillae, sometimes associated with photophobia and keratoderma.

Identifier: DOID:0080753
Parent terms: is a keratosis pilaris atrophicans; is a keratosis follicularis
Evidence codes: ISS sequence or structural similarity

Associated genes (1):
- GNA1 (glucosamine 6-phosphate N-acetyltransferase): implicated, ISS based on SAT1 (Hsa) PMID:28542158
